Disease: olivopontocerebellar atrophy
Species: Danio rerio
Database: Alliance of Genome Resources disease annotations
Description: A neurodegenerative disease that is characterized by progressive cerebellar ataxia, leading to clumsiness in body movements, veering from midline when walking, wide-based stance, and falls without signs of paralysis or weakness and has material basis in expansion of CAG triplet repeats (glutamine) resulting in degeneration of neuron in the cerebellum, pons and inferior olives.
Identifier: DOID:14784
Synonyms: Dejerine Thomas syndrome; familial olivopontocerebellar atrophies; Familial Olivopontocerebellar Atrophy; Idiopathic Olivopontocerebellar Atrophies; Idiopathic Olivopontocerebellar Atrophy; Inherited Olivopontocerebellar Atrophies
Parent terms: is a neurodegenerative disease; is a multiple system atrophy; is a primary cerebellar degeneration
Child terms with annotated genes: spinocerebellar ataxia 2 (2); spinocerebellar ataxia 7 (1); spinocerebellar ataxia 17 (2); X-linked spinocerebellar ataxia 1 (2)
Evidence codes: IEA electronic annotation

Associated genes (3):
- aptx (aprataxin): implicated via orthology, IEA based on APTX (Hsa)
- atxn1a (ataxin 1a): implicated via orthology, IEA based on ATXN1 (Hsa)
- atxn1b (ataxin 1b): implicated via orthology, IEA based on ATXN1 (Hsa)

Further genes annotated to more specific terms (7):
atxn2l, atp2b3a, tbp, atxn7l1, atxn2, tbpl2, atp2b3b
